Transcription factor: RARB (retinoic acid receptor beta)
Species: Homo sapiens
Database: ChEA3 tissue library, heart
Content: genes co-expressed with the factor in samples of this tissue

Co-expressed genes (300):
RBL1, MPHOSPH9, LIN54, ADGRL2, ZNF644, ZNF85, WDR35, TBC1D31, ERI2, NUP155, INTS2, ZNF776, KANSL2, ZNF254, CRNKL1, ZNF678, REST, DCLRE1A, GAS2L3, MED17, GPATCH2, KIAA1143, MCM8, ZNF660, ARID2,
RTTN, MLH3, SENP5, ZNF606, CCNT2, RBM12, CENPC, FAM111B, POLR3B, TJP1, MRPL42, PCDH7, ZNF518B, RANBP17, ZNF35, RAD51B, VEZT, CDKAL1, PTBP2, QSER1, CEP192, SLX4IP, ANGEL2, NUP58, NR2C1,
C4orf46, TOPBP1, CDK6, ASF1A, TTI1, ZNF107, FANCL, TAF9B, SPATA7, ZNF43, XRCC2, HEATR6, GEN1, MTPAP, EPC2, SPIN1, RFC3, BMPR1A, PDS5B, DZIP3, IFT88, ZBTB6, ZSCAN12, RNF38, ZNF627,
KIF18A, ZNF708, SMU1, PBX1, WDR76, WDR20, POLR2B, SP1, FBXO34, ZNF92, ZNF623, ZMYM1, UTP20, ZDBF2, RNGTT, DDX18, DYRK2, ESCO2, ZSCAN25, ZNF124, AASDH, ZNF823, NUP153, ZCCHC4, BRIP1,
ZFX, WDR36, JMJD1C, NCBP1, EIF4G2, LRRC40, MAP2K4, ICE2, LEMD3, FRS2, ZNF418, SETD2, ADAM22, ZNF451, NOL9, LRP6, CSRNP3, RNF152, SRFBP1, MSL2, LIFR, ZNF480, RRP15, ATP6V0A2, RNF34,
GABPB1, ZNF426, ZNF551, KLHL23, SLC38A1, SYDE2, PALS1, E2F8, ABI2, POLR2D, ZNF557, ZNF772, KMT5B, SUDS3, LCLAT1, CFAP221, ELF2, LMBR1, ZSCAN16, PIBF1, SMARCAD1, ANAPC1, DYRK1A, FAM135A, ZNF138,
MAPK8, ZNF543, LIN7A, ZNF180, MEIS1, BAZ1B, ZNF134, FIGNL1, KDM6A, POMK, ATF2, TOP2B, ZNF700, WDR5B, ZFYVE16, ZNF594, U2SURP, ZSCAN26, NIPBL, ZNF207, GSTCD, KBTBD2, RCBTB1, STAG1, PGBD2,
ATF7IP, RFC5, RBM26, MIS18BP1, ZNF714, H2AC21, BARD1, TASP1, PPP4R3A, ZNF697, SCYL3, TNKS, CEP95, ARMC8, CNTRL, TLK2, ALS2, WAPL, SENP1, CPSF6, ZBTB34, ZSCAN9, BDP1, ZNF681, KLHL11,
RAPGEF6, KIAA1586, FUBP1, BCAS3, CPAP, PIK3R4, CKAP5, PPWD1, BTBD7, RBSN, CEP162, GUF1, ZDHHC15, TRIM23, SUV39H2, DESI2, ZNF507, KLF12, H3C12, ASPM, TADA2A, ZGRF1, ZNF799, METTL25, MLLT10,
DTL, ITCH, FZD4, CTCF, RAD54L2, ERCC6L2, WDFY2, SMAD5, ATAD2B, ATE1, RANBP2, ZNF548, ZNF625, NHLRC3, DENND11, RACGAP1, CASP2, SETX, ING3, MANEA, CRKL, ZNF268, ZNF682, SAXO6, RBBP8,
TADA1, ZNF521, CTTNBP2, TRMT11, C9orf72, DMTF1, TUBGCP5, CSE1L, SP4, POLR3F, MDM4, CCDC77, CEP350, VEZF1, TBC1D32, ZBTB10, E2F2, THAP12, PYGO1, RMI1, SSBP2, TIA1, GCNT2, NBAS, APAF1,
RAPGEF2, MARCHF6, TIAM2, BRAP, CTNND1, NEMP1, UBR1, TMED8, RP11-598P20.3, SLF1, FIRRM, CDK14, LIN7C, H1-3, USP1, TPP2, RLF, POLD3, BCLAF1, PRIM1, VPS54, PCM1, BLTP3B, NR2C2, CEP43
